Set: polycystic kidney dysplasia
Species: Homo sapiens
Database: Harmonizome dataset HPO Gene-Disease Associations
Link: http://compbio.charite.de/hpoweb/showterm?id=HP:0000113
Set type: phenotype
Association: gene-phenotype associations by mapping disease genes to disease phenotypes
Measurement: association by data aggregation

Genes (59):
TSC1, CEP164, RFC2, NPHP3, CLIP2, ESCO2, TSC2, NEK1, MKS1, ETFB, INVS, NOTCH2, BMPER, NPHP4, PEX5, GP1BB, TBX1, DYNC2I1, LIMK1, PKD1, HIRA, ELN, UFD1, OCRL, ETFA,
MKKS, GTF2IRD1, SEC63, BAZ1B, GTF2I, FLNB, NSD1, SHANK3, TMEM231, ARVCF, NPHP1, COMT, DYNC2I2, WDR35, ZNF423, TBL2, PRKCSH, LRP5, OFD1, IQCB1, ETFDH, KAT6B, EYA1, DYNC2H1, IFT80,
CEP290, SDCCAG8, NFIX, VHL, PKHD1, PKD2, ANKS6, CPT2, CDC73
